# MHC class Ib protein complex (GO:0032398)

Organism: Homo sapiens
Source: miEAA, GO Annotations indirect mature

microRNAs (25):
- hsa-miR-122-5p
- hsa-miR-3620-3p
- hsa-miR-6126
- hsa-miR-4430
- hsa-miR-124-3p
- hsa-miR-500b-3p
- hsa-miR-3652
- hsa-miR-92a-3p
- hsa-miR-143-5p
- hsa-miR-296-3p
- hsa-miR-504-3p
- hsa-miR-6773-3p
- hsa-miR-10a-5p
- hsa-miR-455-3p
- hsa-miR-4493
- hsa-miR-324-3p
- hsa-miR-218-5p
- hsa-miR-10b-5p
- hsa-miR-339-5p
- hsa-miR-6879-3p
- hsa-miR-5582-5p
- hsa-miR-93-5p
- hsa-miR-605-3p
- hsa-miR-3135b
- hsa-miR-6770-5p
